Kinase: CDK4 (cyclin dependent kinase 4)
Organism: Homo sapiens
Source: KEA3, HIPPIE library
Content: binding partners from HIPPIE

Interacting proteins (259):
HGF, IRF8, CAMK1, DUSP9, RPL34, SHOX2, HSP90AB1, CDKN2C, MAX, BRCA1, UBE3A, EWSR1, RPL35, SORBS1, ZSCAN1, RCAN3, RFC4, QARS1, CDK6, PTPN1, ORC3, MDM4, UBTF, BIRC5, TCP1,
COPS6, CCNA1, MAPK1, STK11, MDM2, PPP2R1A, GATA2, EIF1AX, RELA, CCT5, UCHL1, ANXA7, SMAD2, FKBP5, OTX2, HSP90AA1, ZNF219, CUL4B, CCT7, CCT3, TMEM126A, NFATC1, PPP1CC, POLD1, RASSF1,
ZNF101, CAPNS1, ACACA, TPRA1, SMC3, HSPA9, H1-2, HMGXB3, SMAD3, GLI1, SP1, ZNFX1, LUC7L2, FOXM1, CSTF3, RPL23, OGFRL1, APP, CNOT7, BECN1, PAQR4, STK3, H1-3, CDC37, TERT,
GABARAPL1, TARDBP, SKP2, SERTAD1, ANKRD12, TRMT2A, PKM, RAF1, PSMA6, AKR1A1, MMS19, CUL3, UBXN1, PCNA, COPB2, HEXIM1, MCM2, HIF1A, SINHCAF, BMPR1B, CDKN2B, DBNL, ZC3H14, RPL38, GRM1,
MTFP1, RPS11, TEAD2, ARID4A, MYOD1, KAT2A, CDT1, EPHA2, CCT6A, RPRM, ANKRA2, H1-0, SLBP, CCND2, RPL31, NCOA2, ATP5F1B, RPL37A, ARNT, WDR33, NUP155, FBXO4, CDK4, TP53, IQGAP1,
RPL23A, PSMD9, KLHL32, MAPK14, FZR1, MZF1, SMC1A, HSPA5, BAG2, DNAJC9, NEFH, NF2, PRSS1, CCT4, CCT8, SNCA, MYC, ARAF, PIAS1, TGFBR1, TSC1, TK1, CDC6, ATXN3, LNX2,
UHRF2, VSIG8, PGD, GUSB, ARRB2, LATS2, PDGFRA, CCND3, VTN, RFC1, CDKN1A, TSPYL2, HOOK1, GLIS2, CCT2, TUBB4B, RB1, PRKAR1A, ERBB2, GAPDH, FNIP2, CUL1, CDK5R1, ASPM, TSC2,
IFI27, PPP2R1B, LARP7, CDC7, GFAP, ATF2, RBL1, AKT1, IGF1R, ULK1, CCNA2, BAG6, BCL11A, CCNE1, LIMK2, UBXN10, PRMT5, E2F4, KSR1, CD44, MTMR8, PTMA, GEMIN4, DCD, CIB1,
EGF, CDKN1B, CSNK2A1, CEP135, EGLN3, ZBTB16, EGLN2, JAK3, FAU, ACTR3B, PPP1CA, CDC25A, RPS23, SMAD4, FNIP1, NTRK1, LYN, VTA1, MARCKS, RUNX2, RBL2, SMTN, RPS4X, SKP1, CDK7,
CDKN1C, SENP3, DAZAP2, PSMD10, COPS5, MAP2K3, HSPA8, MAP2K5, H1-1, SPOP, FGFR4, TRAP1, OGFR, USP17L2, ZNF655, MCC, MTMR14, MET, NOL12, MAPRE2, PRDX1, CDKN2D, APLP1, CCND1, MAP2K2,
KDELR2, ZNF335, SETDB1, WDR77, MAP3K5, CEBPA, IL15RA, DDAH2, CDK13
